# lipid modification

Organism: Candida albicans SC5314
Source: Gene Ontology annotations
Aspect: biological process
Evidence codes: IBA biological aspect of ancestor

The covalent alteration of one or more fatty acids in a lipid, resulting in a change in the properties of the lipid.

Genes annotated directly (1):
- LPT1 (lysophospholipid acyltransferase): involved in, IBA

Further genes annotated to more specific terms (36):
- ALK8 (Alk8p)
- CAALFM_C101400CA (sphinganine kinase)
- CAALFM_C108860CA (phosphatidylinositol-3-phosphatase)
- CAALFM_C600230WA (uncharacterized protein)
- CAALFM_C603040CA (phosphatidylinositol-3,5-bisphosphate 5-phosphatase)
- CAALFM_C604560WA (uncharacterized protein)
- CAALFM_CR08670CA (uncharacterized protein)
- CAALFM_CR08920WA (uncharacterized protein)
- CAALFM_CR09510CA (uncharacterized protein)
- CAP1 (DNA-binding transcription factor)
- CAT2 (carnitine O-acetyltransferase)
- DPP1 (Dpp1p)
- DPP2 (phosphatidate phosphatase)
- DPP3 (bifunctional diacylglycerol diphosphate phosphatase/phosphatidate phosphatase)
- ECI1 (dodecenoyl-CoA isomerase)
- FOX2 (bifunctional hydroxyacyl-CoA dehydrogenase/enoyl-CoA hydratase)
- FOX3 (Fox3p)
- GLR1 (glutathione-disulfide reductase)
- GPX3 (Gpx3p)
- HOG1 (mitogen-activated protein kinase)
- INP51 (phosphoinositide 5-phosphatase)
- INP52
- INP54
- PBS2 (mitogen-activated protein kinase kinase)
- PEX11 (Pex11p)
- PEX5 (Pex5p)
- POT1 (acetyl-CoA C-acyltransferase)
- POT1-2 (Pot1-2p)
- POX1 (Pox1p)
- POX1-3 (acyl-CoA oxidase)
- PXA1 (ATP-binding cassette long-chain fatty acid transporter)
- PXA2 (ATP-binding cassette long-chain fatty acid transporter)
- PXP2 (Pxp2p)
- SAC1 (phosphatidylinositol-3-phosphatase)
- SSK2 (mitogen-activated protein kinase kinase kinase)
- TEP1 (putative phosphatidylinositol-3,4,5-trisphosphate 3-phosphatase)

Identifier: GO:0030258
Parent terms: is a lipid metabolic process
Child terms with annotated genes: lipid oxidation (24); phospholipid dephosphorylation (12)
